Organism: Macaca mulatta
Source: Gene Ontology annotations
Aspect: biological process
Evidence codes: IBA biological aspect of ancestor; IEA electronic annotation; ISS sequence or structural similarity

Genes annotated directly (7):
- ADCY9 (adenylate cyclase 9): involved in, IEA
- ADRA2A (adrenoceptor alpha 2A): involved in, IBA; IEA
- ADRB1 (adrenoceptor beta 1): involved in, IBA; IEA; ISS
- ADRB2 (adrenoceptor beta 2): involved in, IBA; IEA; ISS
- ADRB3 (adrenoceptor beta 3): involved in, IBA; IEA; ISS
- LOC694289: involved in, IEA
- RAPGEF2 (Rap guanine nucleotide exchange factor 2): involved in, IEA

Genes annotated directly: involved in, IBA (6):
- ADRA1A (adrenoceptor alpha 1A)
- ADRA1B (adrenoceptor alpha 1B)
- ADRA1D (adrenoceptor alpha 1D)
- CHRM1 (cholinergic receptor muscarinic 1)
- DRD5 (dopamine receptor D5)
- GPR101 (G protein-coupled receptor 101)

GO term: adenylate cyclase-activating adrenergic receptor signaling pathway
An adenylate cyclase-activating G protein-coupled receptor signaling pathway initiated by a ligand binding to an adrenergic receptor on the surface of the target cell, and ending with the regulation of a downstream cellular process.
Identifier: GO:0071880
Synonyms: activation of adenylate cyclase activity by adrenergic receptor signalling pathway; adrenergic receptor, adenylate cyclase activating pathway; adrenergic receptor, adenylyl cyclase activating pathway
Parent terms: is a adenylate cyclase-activating G protein-coupled receptor signaling pathway; is a adrenergic receptor signaling pathway
